# protein branched polyubiquitination

Organism: Gallus gallus
Source: Gene Ontology annotations
Aspect: biological process
Evidence codes: IEA electronic annotation; ISS sequence or structural similarity

A protein ubiquitination process in which ubiquitin monomers are attached to a protein, and then ubiquitin polymers are formed by linkages between lysine residues at various positions of the ubiquitin monomers, forming branched linkages, such as K11/K48- or K11/K63-linked chains.

Genes annotated directly (1):
- ANAPC5 (anaphase promoting complex subunit 5): involved in, IEA; ISS

Genes annotated directly: involved in, IEA (14):
ANAPC1, ANAPC10, ANAPC16, ANAPC2, ANAPC4, ANAPC7, CDC16, CDC23, CDC26, CDC27, ITCH, TRAF6, UBR4, UBR5

Identifier: GO:0141198
Parent terms: is a protein polyubiquitination
